microRNA set: ephrin receptor signaling pathway (GO:0048013)
Species: Homo sapiens
Database: miEAA, GO Annotations indirect mature

microRNAs (811):
hsa-miR-6818-3p, hsa-miR-4457, hsa-miR-34c-5p, hsa-miR-4435, hsa-miR-15a-5p, hsa-miR-411-5p, hsa-miR-4284, hsa-miR-541-3p, hsa-miR-4486, hsa-miR-6893-3p, hsa-miR-4801, hsa-miR-4736, hsa-miR-3140-3p, hsa-miR-130b-3p, hsa-miR-7843-3p, hsa-miR-4697-5p, hsa-miR-3128, hsa-miR-424-5p, hsa-miR-548bb-3p, hsa-miR-29b-3p, hsa-miR-3660, hsa-miR-512-5p, hsa-miR-3150a-3p, hsa-miR-6810-5p, hsa-miR-186-3p,
hsa-miR-2277-3p, hsa-miR-193b-3p, hsa-miR-4635, hsa-miR-133b, hsa-miR-6793-3p, hsa-miR-30c-1-3p, hsa-miR-6891-3p, hsa-miR-6780a-5p, hsa-miR-203a-5p, hsa-miR-657, hsa-miR-4795-5p, hsa-miR-3165, hsa-miR-4524a-5p, hsa-miR-4725-3p, hsa-miR-634, hsa-miR-4642, hsa-miR-1273h-3p, hsa-miR-541-5p, hsa-miR-133a-3p, hsa-miR-564, hsa-miR-1197, hsa-miR-410-3p, hsa-miR-5000-5p, hsa-miR-1184, hsa-miR-3937,
hsa-miR-31-5p, hsa-miR-93-3p, hsa-miR-196b-5p, hsa-miR-19a-3p, hsa-miR-10b-3p, hsa-miR-501-3p, hsa-miR-624-3p, hsa-miR-744-5p, hsa-miR-1263, hsa-miR-1304-3p, hsa-miR-128-1-5p, hsa-miR-5011-3p, hsa-miR-6779-5p, hsa-miR-8077, hsa-miR-3149, hsa-miR-223-5p, hsa-miR-6835-3p, hsa-miR-1260b, hsa-miR-6744-3p, hsa-miR-6741-3p, hsa-miR-130b-5p, hsa-miR-6764-5p, hsa-miR-548o-5p, hsa-miR-6808-5p, hsa-miR-548as-5p,
hsa-miR-4668-5p, hsa-miR-627-3p, hsa-miR-4306, hsa-miR-23b-3p, hsa-miR-5006-3p, hsa-miR-138-5p, hsa-miR-432-3p, hsa-miR-4659b-3p, hsa-miR-10b-5p, hsa-miR-509-5p, hsa-miR-129-5p, hsa-miR-106b-3p, hsa-miR-202-3p, hsa-miR-5580-3p, hsa-miR-603, hsa-miR-6733-5p, hsa-miR-210-3p, hsa-miR-3622a-3p, hsa-miR-142-3p, hsa-miR-34b-3p, hsa-miR-30d-3p, hsa-miR-548k, hsa-miR-106b-5p, hsa-miR-3180-5p, hsa-miR-6803-3p,
hsa-miR-490-5p, hsa-miR-215-5p, hsa-miR-4799-5p, hsa-miR-5680, hsa-miR-1185-5p, hsa-miR-320b, hsa-miR-6883-5p, hsa-miR-5572, hsa-miR-4775, hsa-miR-5581-3p, hsa-miR-5584-3p, hsa-miR-646, hsa-miR-491-5p, hsa-miR-664b-3p, hsa-miR-4667-5p, hsa-miR-4307, hsa-miR-519d-5p, hsa-miR-6072, hsa-miR-147a, hsa-miR-21-5p, hsa-miR-4455, hsa-miR-613, hsa-miR-6825-5p, hsa-miR-4508, hsa-miR-128-3p,
hsa-miR-3622b-5p, hsa-miR-3074-3p, hsa-miR-150-5p, hsa-miR-181b-5p, hsa-miR-3183, hsa-miR-542-3p, hsa-miR-128-2-5p, hsa-miR-132-3p, hsa-miR-4500, hsa-miR-4726-3p, hsa-miR-5196-5p, hsa-miR-4263, hsa-miR-4254, hsa-miR-6785-5p, hsa-miR-579-3p, hsa-miR-3675-5p, hsa-miR-510-5p, hsa-miR-6845-3p, hsa-miR-3929, hsa-miR-6128, hsa-miR-6847-3p, hsa-miR-1257, hsa-miR-6778-5p, hsa-miR-3662, hsa-miR-6752-5p,
hsa-miR-4472, hsa-miR-33a-5p, hsa-miR-4640-5p, hsa-miR-6760-3p, hsa-miR-122-5p, hsa-miR-6729-3p, hsa-miR-888-3p, hsa-miR-4728-5p, hsa-miR-6715b-3p, hsa-miR-3675-3p, hsa-miR-627-5p, hsa-miR-519c-3p, hsa-miR-548ap-5p, hsa-miR-519e-5p, hsa-miR-133a-5p, hsa-miR-6883-3p, hsa-miR-6787-3p, hsa-miR-489-3p, hsa-miR-342-3p, hsa-let-7a-2-3p, hsa-miR-95-5p, hsa-miR-5696, hsa-miR-8089, hsa-miR-519b-3p, hsa-miR-6754-5p,
hsa-miR-92a-3p, hsa-miR-331-3p, hsa-miR-6742-5p, hsa-miR-6805-5p, hsa-miR-1237-5p, hsa-miR-4525, hsa-miR-577, hsa-miR-31-3p, hsa-miR-6739-5p, hsa-miR-548ab, hsa-miR-4726-5p, hsa-miR-939-5p, hsa-miR-7702, hsa-miR-548au-3p, hsa-miR-501-5p, hsa-miR-942-3p, hsa-miR-4278, hsa-miR-125b-5p, hsa-miR-26a-5p, hsa-miR-4488, hsa-miR-7106-5p, hsa-miR-6851-5p, hsa-miR-873-5p, hsa-miR-6763-5p, hsa-miR-3938,
hsa-miR-4316, hsa-miR-454-5p, hsa-miR-548a-5p, hsa-miR-4310, hsa-miR-4433a-3p, hsa-miR-5584-5p, hsa-miR-29c-3p, hsa-miR-5703, hsa-miR-4776-3p, hsa-miR-1343-5p, hsa-miR-548aq-5p, hsa-miR-125b-2-3p, hsa-miR-4760-5p, hsa-miR-7112-5p, hsa-miR-6769a-5p, hsa-miR-9-5p, hsa-miR-126-5p, hsa-miR-7703, hsa-miR-6819-3p, hsa-miR-3175, hsa-miR-6809-5p, hsa-miR-940, hsa-miR-4712-3p, hsa-miR-192-3p, hsa-miR-3919,
hsa-miR-6842-5p, hsa-miR-124-3p, hsa-miR-4779, hsa-miR-4260, hsa-miR-640, hsa-miR-367-3p, hsa-miR-181c-5p, hsa-miR-6854-5p, hsa-miR-6875-3p, hsa-miR-4447, hsa-miR-708-5p, hsa-miR-135a-5p, hsa-miR-6871-5p, hsa-miR-500b-5p, hsa-miR-4458, hsa-miR-6757-3p, hsa-miR-4509, hsa-miR-30c-5p, hsa-miR-3679-5p, hsa-miR-101-3p, hsa-miR-1238-3p, hsa-miR-6778-3p, hsa-miR-4733-3p, hsa-miR-1275, hsa-miR-8063,
hsa-miR-3934-3p, hsa-miR-548v, hsa-miR-4524b-5p, hsa-miR-8054, hsa-miR-181d-5p, hsa-miR-548aj-3p, hsa-miR-548b-5p, hsa-miR-1226-3p, hsa-miR-143-5p, hsa-miR-3689d, hsa-miR-3689f, hsa-miR-6851-3p, hsa-miR-211-3p, hsa-miR-224-5p, hsa-let-7d-5p, hsa-miR-3974, hsa-miR-6826-5p, hsa-miR-4778-3p, hsa-miR-302b-5p, hsa-miR-7161-3p, hsa-miR-548s, hsa-miR-548l, hsa-miR-5196-3p, hsa-miR-302d-3p, hsa-miR-216a-5p,
hsa-miR-4639-3p, hsa-miR-22-5p, hsa-miR-3122, hsa-miR-4778-5p, hsa-miR-5010-5p, hsa-miR-548ar-5p, hsa-miR-4253, hsa-miR-6855-5p, hsa-miR-892b, hsa-miR-6765-5p, hsa-miR-6771-3p, hsa-miR-196a-5p, hsa-miR-548ao-5p, hsa-miR-1283, hsa-miR-6818-5p, hsa-miR-3612, hsa-miR-6715a-3p, hsa-miR-4777-3p, hsa-miR-466, hsa-miR-7109-3p, hsa-miR-3148, hsa-miR-211-5p, hsa-miR-4762-5p, hsa-miR-379-5p, hsa-miR-3913-5p,
hsa-miR-526b-3p, hsa-miR-4713-5p, hsa-miR-6762-5p, hsa-miR-1255b-5p, hsa-miR-19b-3p, hsa-miR-4484, hsa-miR-4716-3p, hsa-miR-548j-5p, hsa-miR-125a-3p, hsa-miR-431-5p, hsa-miR-6796-5p, hsa-miR-129-2-3p, hsa-miR-6890-5p, hsa-miR-6089, hsa-miR-548ah-5p, hsa-miR-7156-3p, hsa-miR-519d-3p, hsa-miR-548t-3p, hsa-miR-181a-5p, hsa-miR-502-3p, hsa-miR-7-1-3p, hsa-miR-1179, hsa-miR-1911-3p, hsa-miR-302c-5p, hsa-miR-1248,
hsa-miR-1288-5p, hsa-miR-4325, hsa-let-7a-5p, hsa-miR-520g-3p, hsa-let-7b-5p, hsa-miR-6513-5p, hsa-miR-4644, hsa-miR-451a, hsa-miR-942-5p, hsa-miR-3605-5p, hsa-miR-6878-5p, hsa-miR-6832-5p, hsa-miR-1306-5p, hsa-miR-5699-5p, hsa-miR-1208, hsa-miR-4794, hsa-miR-513b-5p, hsa-let-7f-5p, hsa-miR-3689c, hsa-miR-6740-5p, hsa-miR-6870-3p, hsa-miR-6757-5p, hsa-miR-3680-5p, hsa-miR-6791-3p, hsa-miR-548am-3p,
hsa-miR-4277, hsa-miR-4735-5p, hsa-miR-539-5p, hsa-miR-3169, hsa-miR-5011-5p, hsa-miR-4798-3p, hsa-miR-3161, hsa-miR-1237-3p, hsa-miR-3689a-5p, hsa-miR-3178, hsa-miR-548y, hsa-miR-4789-3p, hsa-miR-578, hsa-miR-450b-5p, hsa-let-7g-3p, hsa-miR-9-3p, hsa-miR-6794-5p, hsa-miR-6888-5p, hsa-miR-8061, hsa-miR-4279, hsa-miR-498-5p, hsa-miR-6870-5p, hsa-miR-873-3p, hsa-miR-3190-3p, hsa-let-7e-5p,
hsa-miR-532-3p, hsa-miR-6868-3p, hsa-miR-767-5p, hsa-miR-3185, hsa-miR-375-3p, hsa-miR-1226-5p, hsa-miR-4487, hsa-miR-588, hsa-miR-628-5p, hsa-miR-1827, hsa-miR-4655-3p, hsa-miR-205-3p, hsa-miR-150-3p, hsa-miR-6507-3p, hsa-miR-3189-5p, hsa-miR-1286, hsa-miR-5590-3p, hsa-miR-363-3p, hsa-miR-6824-3p, hsa-miR-487a-5p, hsa-miR-548ax, hsa-miR-615-3p, hsa-miR-302a-5p, hsa-miR-4745-5p, hsa-miR-509-3-5p,
hsa-miR-5787, hsa-miR-509-3p, hsa-miR-4531, hsa-miR-6877-5p, hsa-miR-6838-5p, hsa-miR-2113, hsa-miR-548aw, hsa-miR-7-2-3p, hsa-miR-1910-3p, hsa-miR-3690, hsa-miR-3153, hsa-miR-4758-3p, hsa-miR-1193, hsa-miR-7851-3p, hsa-miR-512-3p, hsa-miR-3202, hsa-miR-592, hsa-miR-216b-3p, hsa-miR-4684-3p, hsa-miR-3945, hsa-miR-1227-5p, hsa-miR-584-5p, hsa-miR-3650, hsa-miR-506-3p, hsa-miR-1294,
hsa-miR-558, hsa-miR-518c-5p, hsa-miR-520d-3p, hsa-miR-524-5p, hsa-miR-625-5p, hsa-miR-338-3p, hsa-miR-3616-3p, hsa-miR-5685, hsa-miR-2110, hsa-miR-7977, hsa-miR-6794-3p, hsa-miR-4753-5p, hsa-miR-6846-5p, hsa-miR-574-5p, hsa-miR-192-5p, hsa-miR-6769b-5p, hsa-miR-34b-5p, hsa-miR-302d-5p, hsa-miR-3613-3p, hsa-miR-484, hsa-miR-6840-3p, hsa-miR-4723-5p, hsa-miR-1255a, hsa-miR-3678-3p, hsa-miR-4659a-3p,
hsa-miR-7154-3p, hsa-miR-548n, hsa-miR-676-5p, hsa-miR-670-3p, hsa-miR-1305, hsa-miR-518a-5p, hsa-miR-6806-5p, hsa-miR-6799-5p, hsa-miR-520f-5p, hsa-miR-216b-5p, hsa-miR-891a-3p, hsa-miR-4290, hsa-miR-619-3p, hsa-miR-6848-5p, hsa-miR-320c, hsa-miR-3197, hsa-miR-650, hsa-miR-4724-3p, hsa-miR-450a-2-3p, hsa-miR-4441, hsa-miR-670-5p, hsa-miR-17-5p, hsa-miR-580-5p, hsa-miR-3163, hsa-miR-127-5p,
hsa-miR-377-3p, hsa-miR-6721-5p, hsa-miR-5193, hsa-miR-383-3p, hsa-miR-6893-5p, hsa-miR-548av-5p, hsa-miR-597-5p, hsa-miR-145-5p, hsa-miR-1207-3p, hsa-miR-548j-3p, hsa-miR-2682-5p, hsa-miR-548ad-5p, hsa-let-7c-5p, hsa-miR-4768-3p, hsa-miR-496, hsa-miR-25-3p, hsa-miR-4721, hsa-miR-4667-3p, hsa-miR-20b-5p, hsa-miR-1913, hsa-miR-4698, hsa-miR-4421, hsa-miR-6732-5p, hsa-miR-6507-5p, hsa-miR-4733-5p,
hsa-miR-6134, hsa-miR-1296-3p, hsa-miR-548ah-3p, hsa-miR-520a-3p, hsa-miR-3924, hsa-miR-4747-5p, hsa-miR-548ak, hsa-miR-200a-3p, hsa-miR-214-3p, hsa-miR-548am-5p, hsa-miR-548ae-3p, hsa-miR-3689a-3p, hsa-miR-5010-3p, hsa-miR-548x-3p, hsa-miR-4477a, hsa-miR-548t-5p, hsa-miR-3680-3p, hsa-miR-4271, hsa-miR-876-3p, hsa-miR-3665, hsa-miR-4446-5p, hsa-miR-92b-3p, hsa-miR-548aq-3p, hsa-miR-205-5p, hsa-miR-504-3p,
hsa-miR-7155-5p, hsa-miR-335-5p, hsa-miR-182-5p, hsa-miR-519a-3p, hsa-miR-4430, hsa-miR-6836-3p, hsa-miR-142-5p, hsa-miR-4652-3p, hsa-miR-3191-5p, hsa-miR-513a-5p, hsa-miR-6516-5p, hsa-miR-298, hsa-miR-4690-3p, hsa-miR-4723-3p, hsa-miR-548h-3p, hsa-miR-4701-5p, hsa-miR-3689b-3p, hsa-miR-4434, hsa-miR-4463, hsa-miR-1256, hsa-miR-6882-3p, hsa-miR-4533, hsa-miR-302e, hsa-miR-153-5p, hsa-miR-6499-3p,
hsa-miR-1277-5p, hsa-miR-500a-3p, hsa-miR-4683, hsa-miR-6821-3p, hsa-miR-548h-5p, hsa-miR-30c-2-3p, hsa-miR-96-5p, hsa-miR-185-5p, hsa-miR-6829-3p, hsa-miR-3911, hsa-miR-5187-5p, hsa-miR-924, hsa-miR-4302, hsa-miR-4526, hsa-miR-20a-5p, hsa-miR-329-3p, hsa-miR-548au-5p, hsa-miR-449a, hsa-miR-4699-5p, hsa-miR-5693, hsa-miR-6747-3p, hsa-miR-1250-3p, hsa-miR-4516, hsa-miR-203a-3p, hsa-miR-605-5p,
hsa-miR-206, hsa-miR-4429, hsa-miR-2116-3p, hsa-miR-3065-5p, hsa-miR-193b-5p, hsa-miR-7844-5p, hsa-let-7i-5p, hsa-miR-765, hsa-miR-4700-5p, hsa-miR-362-5p, hsa-miR-527, hsa-miR-10a-5p, hsa-miR-186-5p, hsa-miR-4790-3p, hsa-miR-34a-5p, hsa-miR-1267, hsa-miR-5695, hsa-miR-548ap-3p, hsa-miR-1207-5p, hsa-miR-6765-3p, hsa-miR-548ae-5p, hsa-miR-548d-5p, hsa-miR-29a-3p, hsa-miR-548ay-5p, hsa-miR-423-3p,
hsa-miR-3652, hsa-miR-3123, hsa-miR-4418, hsa-miR-887-5p, hsa-miR-6511a-5p, hsa-miR-6814-5p, hsa-miR-5698, hsa-miR-486-3p, hsa-miR-548c-3p, hsa-miR-200c-3p, hsa-miR-4645-5p, hsa-miR-543, hsa-miR-567, hsa-miR-3151-5p, hsa-miR-98-5p, hsa-miR-487b-5p, hsa-miR-593-3p, hsa-miR-576-5p, hsa-miR-5000-3p, hsa-miR-455-3p, hsa-miR-183-5p, hsa-miR-362-3p, hsa-miR-2392, hsa-miR-769-3p, hsa-miR-3133,
hsa-miR-622, hsa-miR-548w, hsa-miR-93-5p, hsa-miR-190a-3p, hsa-miR-30a-3p, hsa-miR-372-3p, hsa-miR-30b-3p, hsa-miR-7150, hsa-miR-6764-3p, hsa-miR-6077, hsa-miR-6748-3p, hsa-miR-339-5p, hsa-miR-7157-5p, hsa-miR-6779-3p, hsa-miR-4673, hsa-miR-1915-3p, hsa-miR-23a-3p, hsa-miR-3622b-3p, hsa-miR-3691-5p, hsa-miR-2278, hsa-miR-126-3p, hsa-miR-4270, hsa-miR-326, hsa-miR-24-3p, hsa-miR-195-5p,
hsa-miR-30e-3p, hsa-miR-4687-3p, hsa-miR-204-5p, hsa-miR-135b-3p, hsa-miR-222-3p, hsa-miR-302b-3p, hsa-miR-4684-5p, hsa-miR-8485, hsa-miR-221-3p, hsa-miR-656-3p, hsa-miR-32-5p, hsa-miR-1273h-5p, hsa-miR-302a-3p, hsa-miR-3187-3p, hsa-miR-3689b-5p, hsa-miR-330-5p, hsa-miR-6862-5p, hsa-miR-6792-3p, hsa-miR-6797-5p, hsa-miR-744-3p, hsa-miR-548d-3p, hsa-miR-320a-3p, hsa-miR-9500, hsa-miR-125a-5p, hsa-miR-26b-5p,
hsa-miR-22-3p, hsa-miR-6867-5p, hsa-miR-6744-5p, hsa-miR-143-3p, hsa-miR-6780b-5p, hsa-miR-297, hsa-miR-3714, hsa-miR-3609, hsa-miR-7-5p, hsa-miR-1301-3p, hsa-miR-4275, hsa-miR-515-5p, hsa-miR-4755-5p, hsa-miR-6877-3p, hsa-miR-6857-5p, hsa-miR-452-5p, hsa-miR-664b-5p, hsa-miR-3135b, hsa-miR-6749-3p, hsa-miR-548ac, hsa-miR-1182, hsa-miR-7110-5p, hsa-miR-1249-5p, hsa-miR-361-5p, hsa-let-7g-5p,
hsa-miR-302c-3p, hsa-miR-6758-3p, hsa-miR-548z, hsa-miR-4744, hsa-miR-520b-3p, hsa-miR-559, hsa-miR-623, hsa-miR-548bb-5p, hsa-miR-548aa, hsa-miR-18a-3p, hsa-miR-503-5p, hsa-miR-4665-5p, hsa-miR-4781-3p, hsa-miR-320d, hsa-miR-138-2-3p, hsa-miR-1205, hsa-miR-7847-3p, hsa-miR-3170, hsa-miR-590-3p, hsa-miR-3124-3p, hsa-miR-323a-5p, hsa-miR-129-1-3p, hsa-miR-15b-5p, hsa-miR-505-3p, hsa-miR-654-5p,
hsa-miR-605-3p, hsa-miR-3692-3p, hsa-miR-4731-3p, hsa-miR-6890-3p, hsa-miR-7111-5p, hsa-miR-4710, hsa-miR-6768-3p, hsa-miR-2467-3p, hsa-miR-520c-3p, hsa-miR-3689e, hsa-miR-4330, hsa-miR-33b-5p, hsa-miR-373-3p, hsa-miR-520e-3p, hsa-miR-664a-5p, hsa-miR-4428, hsa-miR-1-3p, hsa-miR-548i, hsa-miR-149-3p, hsa-miR-6895-5p, hsa-miR-548az-5p, hsa-miR-151a-3p, hsa-miR-187-5p, hsa-miR-497-5p, hsa-miR-367-5p,
hsa-miR-193a-3p, hsa-miR-4481, hsa-miR-6833-5p, hsa-miR-4757-5p, hsa-miR-324-3p, hsa-miR-4436b-5p, hsa-miR-6788-5p, hsa-miR-423-5p, hsa-miR-106a-5p, hsa-miR-4505, hsa-miR-330-3p, hsa-miR-8085, hsa-miR-544a, hsa-miR-548an, hsa-miR-548c-5p, hsa-miR-1233-5p, hsa-miR-4528, hsa-miR-10a-3p, hsa-miR-4468, hsa-miR-644a, hsa-miR-5699-3p, hsa-miR-4695-5p, hsa-miR-92a-2-5p, hsa-miR-637, hsa-miR-4320,
hsa-miR-5189-3p, hsa-miR-6769b-3p, hsa-miR-511-3p, hsa-miR-3192-5p, hsa-miR-3941, hsa-miR-449b-5p, hsa-miR-370-3p, hsa-miR-4643, hsa-miR-526b-5p, hsa-miR-4478, hsa-miR-5587-5p, hsa-miR-6731-5p, hsa-miR-6845-5p, hsa-miR-29b-2-5p, hsa-miR-6790-3p, hsa-miR-16-5p, hsa-miR-32-3p, hsa-miR-34c-3p, hsa-miR-4796-3p, hsa-miR-6747-5p, hsa-miR-450a-1-3p, hsa-miR-449c-5p, hsa-miR-4691-5p, hsa-miR-4436a, hsa-miR-582-5p,
hsa-miR-520d-5p, hsa-miR-497-3p, hsa-miR-141-3p, hsa-miR-5583-5p, hsa-miR-103a-3p, hsa-miR-218-5p, hsa-miR-6895-3p, hsa-miR-3129-3p, hsa-miR-8066, hsa-miR-6832-3p, hsa-miR-6717-5p
